Organism: Xenopus tropicalis
Source: Alliance of Genome Resources disease annotations
Evidence codes: IEA electronic annotation

Associated genes (1):
- eno3 (enolase 3 (beta, muscle)): implicated via orthology, IEA based on ENO3 (Hsa)

Disease: glycogen storage disease XIII
A glycogen storage disease that has material basis in homozygous or compound heterozygous mutation in the ENO3 gene, which encodes beta-enolase, on chromosome 17p13.
Identifier: DOID:0061288
Synonyms: ENO3-RELATED CONDITION; Enolase 3 Deficiency; Enolase-Beta Deficiency; GLYCOGEN STORAGE DISEASE DUE TO MUSCLE BETA-ENOLASE DEFICIENCY; GSD13; GSD XIII
Parent terms: is a autosomal recessive disease; is a glycogen storage disease
